Organism: Mus musculus
Source: miEAA, miRTarBase mature

microRNAs (1):
- mmu-miR-15a-5p

microRNA set: Ubiad1
